Organism: Homo sapiens
Source: Enrichr library Rummagene signatures
Set type: gene sets mined from supplementary tables of open-access papers
Resource: https://rummagene.com/

Labelled down (19):
ANXA5, CD36, CLEC12A, CYBB, FCER1G, FCGRT, GRN, IL13RA1, IRF8, LGALS3, LY86, MNDA, PYHIN1, RNASE6, S100A8, S100A9, SAMHD1, SGK1, TLR4

Set: PMC9308174-nihms-1824102.nxml--Down-regulated Gene
Study: PMC9308174
